# Gal3st3

Organism: Mus musculus
Source: miEAA, NPInter mature

microRNAs (4):
- mmu-miR-3475-3p
- mmu-miR-491-5p
- mmu-miR-709
- mmu-miR-145a-3p
